Organism: Macaca mulatta
Source: Gene Ontology annotations
Aspect: biological process
Evidence codes: IEA electronic annotation

Genes annotated directly: involved in, IEA (4):
- DKC1 (dyskerin pseudouridine synthase 1)
- NAF1 (nuclear assembly factor 1 ribonucleoprotein)
- DHX36 (DEAH-box helicase 36)
- PARN (poly(A)-specific ribonuclease)

GO term: telomerase RNA stabilization
Prevention of degradation of telomerase RNA (TERC) molecules.
Identifier: GO:0090669
Synonyms: TERC stabilization
Parent terms: is a RNA stabilization
